# DENND6A

Organism: Homo sapiens
Source: miEAA, NPInter mature

microRNAs (22):
hsa-miR-29c-3p, hsa-miR-124-3p, hsa-miR-199b-3p, hsa-miR-4458, hsa-miR-330-3p, hsa-miR-494-3p, hsa-miR-497-3p, hsa-miR-29b-2-5p, hsa-miR-4500, hsa-miR-199a-3p, hsa-miR-138-2-3p, hsa-miR-6838-5p, hsa-miR-29a-3p, hsa-miR-125a-3p, hsa-miR-15a-3p, hsa-miR-424-3p, hsa-miR-98-5p, hsa-miR-125b-1-3p, hsa-miR-4319, hsa-miR-16-1-3p, hsa-miR-195-3p, hsa-miR-15b-3p
